Organism: Homo sapiens
Source: ChEA3 tissue library, retina
Content: genes co-expressed with the factor in samples of this tissue

Co-expressed genes (300):
NUP153, NBPF20, SRPK1, CEP128, CDKAL1, INTS7, PTPDC1, MDN1, TASOR2, ZNF451, TAF1B, RBBP5, SELENOI, VRK1, RANBP2, RBM15, SPRTN, BRCA2, MSH2, PRKDC, URB2, POLR3A, ROCK2, DNA2, FAF1,
PNPT1, ANAPC1, FANCM, CHCHD4P5, SMU1, TPP2, CDC42BPA, SBNO1, TRMT11, TATDN2P2, TAF5L, NUP205, H2BC4, WDR43, QSOX2, H2BC8, CYP27B1, RP1-179N16.3, EXO1, WDHD1, GPSM2, HAUS6, CENPP, RP5-1021I20.4, DZIP1L,
NUP58, PRIM1, NUP155, DTL, NCR3LG1, DDX10, TTN, BDP1, PRPF4, RP11-18B3.2, HEATR1, WDR76, TPR, CEP295, MCM10, PLLP, NFXL1, UTP15, H2BC5, TTC13, RP1-99E18.2, ENAH, PUS7, RP11-567G24.1, BAZ1B,
DIS3, NEMF, RPSAP23, SASS6, LRPPRC, MAK16, ATAD3B, RP11-345I18.4, E2F3, ZNF462, H4C4, SENP5, ATL2, RPS16P5, PRIM2, ZNF695, ZNF727, GAPVD1, NUDT19P4, RP11-315D16.2, PFN1P2, CCNE2, GPATCH2, ZDHHC23, AC096949.1,
RP11-804H8.5, TEX15, EPRS1, RAPGEF5, RP11-430C7.2, RAB3GAP2, OSTCP8, NDUFAF4P4, TOPBP1, H4C15, TBC1D23, H4C3, HNRNPMP1, RPL23AP30, CTB-56J15.1, HELLS, GEMIN5, MNX1, RP11-397P13.6, RAB5CP1, H2BC20P, H2AC17, PAFAH1B2, NCAPD3, UTP20,
CLSPN, SLC38A9, PPP1R15B, H2AC4, MPHOSPH9, IPO11, RAB39A, CBX3P5, RP11-365D9.1, ORC2, KDM1B, OXNAD1, AL022397.1, CEBPZ, TYRO3P, GRPEL2, RP1-62D2.4, CCDC141, ATR, RP11-713H12.2, SETP10, CEP350, TGS1, CDC25A, CTB-78O21.1,
WDR41, SNRNP40, H3C1, RIOK1, H2BC14, POLQ, CCNT1, HAUS1P3, LARP1B, RBM27, HUS1, RP11-216N14.7, KRT18P7, MRPL35P3, ZNF281, H4C8, CRIPTOP5, KNTC1, AC007256.5, BLTP3A, GPRIN3, AIRIM, WRN, PRORSD1P, TAF5,
PPP4R4, GPR52, RFC3, OPA1, CBLIF, PRDX3P4, BRD7P4, PSMG4, DEK, ZNG1E, RP11-313C15.2, FOXN2, MSH6, RP11-491H9.4, SFMBT1, BNIP3P42, UCK2, UCHL5, NCBP1, GSTCD, SUV39H2, RP11-578F21.1, ZBED6, AKAP13, H2AC8,
RP11-367O10.1, ATAD2, HSPE1P11, XPO5, ODR4, EGLN3P1, RPL7L1P12, H2BC6, RP11-365D23.2, TAF2, ZNG1C, CCDC88C, BMS1, RP11-20L24.1, AURKAP1, PPAT, KRT18P6, PALS2, SYK, CENPF, H3C12, MSH3, RP11-956A19.1, BLOC1S5, AC090945.1,
NUP133, ELOVL2, AC005229.5, E2F2, NAA35, POLE2, H2AC16, SLC44A1, RP11-119H12.4, RP4-814D15.1, RIF1, RC3H1, AGL, KIAA1586, BAZ1A, HINT1P2, ROBO1, CHD1, SUPV3L1, ABCF1, MCM4, H2BC27P, MTX3, NPAT, NDUFAF7,
PRPF40A, ENPP7P4, ADH5P3, ETV3, DLAT, H3C2, PDCD11, IPO9, RP11-325P15.2, SMYD3, LCOR, NUP98, PAQR3, RPL7P49, SLC25A39P1, TUBA5P, KCNK12, RNF138P1, RP11-746P2.6, TMEM33, RPL7AP65, SDE2, MTOR, EDDM3CP, RP4-814D15.2,
RP13-1056D16.2, RBBP4P1, COQ10BP2, MTND5P40, TNPO3, H3C11, TCP11L1, RREB1, RP11-429P7.1, RP11-506H20.2, SETX, SLC10A1, CCNL2P1, HNRNPRP1, H2BC26, HAUS2, ST13P14, LIN28B, MCM3, POLR3DP1, KARS1P1, MTR, HMGB3P4, NPM1P26, ETF1P2

Transcription factor: AHCTF1 (AT-hook containing transcription factor 1)
